nuclear migration
Homo sapiens, Harmonizome dataset GO Biological Process Annotations 2015

The directed movement of the nucleus. (Gene Ontology, GO_0007097)

Link: http://amigo.geneontology.org/amigo/term/GO:0007097
Set type: biological process

Genes (8):
- CDC42BPA (CDC42 binding protein kinase alpha)
- CDC42 (cell division cycle 42)
- SUN2 (Sad1 and UNC84 domain containing 2)
- PAFAH1B1 (platelet activating factor acetylhydrolase 1b regulatory subunit 1)
- TMEM201 (transmembrane protein 201)
- SYNE2 (spectrin repeat containing nuclear envelope protein 2)
- DCTN4 (dynactin subunit 4)
- MYH10 (myosin heavy chain 10)
